Organism: Homo sapiens
Source: ChEA3 tissue library, pancreas
Content: genes co-expressed with the factor in samples of this tissue

Co-expressed genes (300):
LLNLR-304A6.2, EPB41L2, AFAP1, CRYAA, RP11-145E5.5, GNG13, FSCN1, RPSAP65, CRIM1, RP1-302G2.5, RP11-496I2.8, ESX1, ZIC2, EPHA7, LA16C-349E11.1, PRR35, NXN, GSC2, NFIX, DLX2, LRFN1, OSR2, RP1-85D24.1, NACC1, GBX2,
PTPN14, IFNL2, TEX15, SLFNL1, HAPLN3, AC013461.1, NTN3, RP11-381E24.4, SUPT5H, H3P4, PRKDC, ARHGAP29, CYP4F22, KPNB1, SEC13P1, DPY19L2P5, TTYH3, OR1F1, COL11A1, RET, CENPI, EIF4G1, RP11-55J15.2, FOXO1B, RASSF8,
CBL, PLEKHG2, IFNL3, IFNL1, RPTOR, SBK3, ZIC5, PDGFB, TRIO, DDX43, RP11-126O22.3, HCFC1, AVPR2, BNIP3P39, SLC35F2, SEPTIN9, CDC7, PRRT4, SACK1D, KHSRPP1, AC091180.1, ABCD1, FAM43B, KCNQ5, ITPKB,
RP11-126O22.10, U2AF2, HTR1B, KIF25, RNF216, RBM24, MYBBP1A, NETO2, NSUN2, TRERF1, RP11-691F15.1, SLC10A4, AKT2, ECT2, RP11-126O22.1, PRAME, PITX3, C1QTNF8, RP11-121C6.4, BAHCC1, TSSK5P, TBX1, SAMD4B, CCNJL, ZBTB5,
COL5A2, NEU4, SNX18P7, MELK, RP11-360O19.1, TPX2, ALDH1B1, HOXC10, SPAG5, ETV5, NFATC1, KANK2, RP11-686D22.3, ANLN, TPM2, C12orf56, RP11-126O22.7, VAX1, BNIP3P11, EML4, SSC5D, RP11-250H24.2, CEND1, NEMP1, POFUT1,
HMX3, RP13-685P2.7, CD109, RP11-677M14.6, PXN, MSRB3, HMX2, TYMS, MYO1C, ASXL1, DNAAF5, DHX37, RP11-168J18.6, ATP8B3, PELP1, HOXB7, SLC4A2, CACHD1, RP11-126O22.8, PLXND1, CBS, RP13-254B10.1, GPIHBP1, AL590762.7, CAVIN1,
SPMIP11, SYDE1, B4GALNT1, OSBPL1A, PPRC1, RP11-126O22.2, DNAJC11, GRHPR, PERP, CSH2, MAP3K14, B4GALT2, RP11-126O22.11, RP11-94P11.3, VIM, TM9SF4, CCDC63, MFGE8, FBXO17, GRK1, UTP20, SLC38A12, STAC, AHNAK2, HOXC12,
NCDN, TRIP13, MED29, POLE, FLNA, PTBP1, AC010970.2, HOXC6, GLI1, GCN1, DNMT1, ALKAL1, WBP1L, SYNM, LMNB2, RP11-243J16.8, FBXW11P1, KIF4A, PFAS, ANKRD13B, POLR2A, CHD5, PIAS3, MCAM, CSPG5,
TUBB8P1, FAM53A, ERCC6L, EP400, CABYR, KLHL5, DLX1, POGLUT3, MTCL2, KIF23, DADB-127H9.10, PNPLA6, C1QL4, PLK1, SPDL1, FOXK2, BUB1B, ATAD2, TMEM278, OLFML2A, ARL13A, EXOSC10, RP11-746P2.5, USP32P3, RP11-561N12.5,
MSH2, RP11-23J9.7, SPRED2, POLR1A, NCS1, RRS1, RP11-66N11.6, SLC4A7, TBC1D8, RPS6P8, RP3-468K18.6, GOLGA8H, GALNT7, RAB34, SNAPC2, C1QTNF12, MCM4, ABCC1, EOMES, CTD-2302E22.5, PLXNA1, FAT1, KCTD1, TBCD, SNRPFP2,
WDR75, TBC1D3P1, NLRX1, ZNF29P, HOXC8, PLK4, KCNJ5-AS1, BCORL1, PPP1R9B, SLC29A1, CNTNAP1, MYBL1, ALYREF, PAX2, AHNAK, CAP2, PABIR2, TIMM50, ESPL1, HOXC11, KIF24, SMC4, RTL10, CTD-2008P7.6, RACGAP1,
RP11-126O22.9, DYRK1B, LRPPRC, MMP17, MED28P7, RAD54B, CTPS1, SMC2, SLFN12, DDIAS, KNL1, NBPF8, UBTF, SUSD5, BUB1, RFLNB, KLHL4, ZNHIT6, NOC2L, TNS3, RAVER1, ARHGAP11A, DNA2, SLC7A5P1, TMSB4XP3

Transcription factor: NACC2 (NACC family member 2)
